Organism: Mus musculus
Source: Enrichr library MGI Mammalian Phenotype 2017
Set type: genes associated with a phenotype

Genes (20):
- Lnpk (lunapark, ER junction formation factor)
- Gdf5 (growth differentiation factor 5)
- Tbx4 (T-box 4)
- Col1a1 (collagen, type I, alpha 1)
- Fmn1 (formin 1)
- Hoxd12 (homeobox D12)
- Lrrk1 (leucine-rich repeat kinase 1)
- Hoxa11 (homeobox A11)
- Fgf18 (fibroblast growth factor 18)
- Fgfr3 (fibroblast growth factor receptor 3)
- Zbtb16 (zinc finger and BTB domain containing 16)
- Hoxa13 (homeobox A13)
- Ror2 (receptor tyrosine kinase-like orphan receptor 2)
- Bmp5 (bone morphogenetic protein 5)
- Pitx1 (paired-like homeodomain transcription factor 1)
- Grem1 (gremlin 1, DAN family BMP antagonist)
- Cyp27b1 (cytochrome P450, family 27, subfamily b, polypeptide 1)
- Foxc1 (forkhead box C1)
- Smpd3 (sphingomyelin phosphodiesterase 3, neutral)
- Zmpste24 (zinc metallopeptidase, STE24)

Gene set: MP:0002187 abnormal fibula morphology
